Echovirus E31 2C
Homo sapiens, Enrichr library Virus-Host PPI P-HIPSTer 2020

Set type: human proteins that interact, or are predicted to interact, with a virus or viral protein
Resource: http://phipster.org/

Genes (25):
ATM BRCA1 CD55 CXADR GRB2 PAICS PSMC1 PSMC2 PSMC4 PSMC6 SFN SRC STAT1 TAP2 TERF1 TERF2 TK1 UBC VCP YWHAB YWHAE YWHAG YWHAH YWHAQ YWHAZ
